# tRNA processing in the mitochondrion

Organism: Homo sapiens
Source: miEAA, miRPathDB Reactome mature

microRNAs (13):
hsa-miR-760, hsa-miR-196b-5p, hsa-miR-744-5p, hsa-miR-296-3p, hsa-let-7a-5p, hsa-let-7e-5p, hsa-let-7b-5p, hsa-let-7c-5p, hsa-miR-320c, hsa-miR-186-5p, hsa-miR-652-3p, hsa-miR-196a-5p, hsa-miR-99a-5p
